Organism: Rattus norvegicus
Source: Gene Ontology annotations
Aspect: molecular function
Evidence codes: IBA biological aspect of ancestor; IEA electronic annotation; ISO sequence orthology

Genes annotated directly (2):
- Alkbh2 (alkB homolog 2, alpha-ketoglutarate-dependent dioxygenase): enables, IBA; IEA; ISO
- Alkbh3 (alkB homolog 3, alpha-ketoglutarate-dependent dioxygenase): enables, ISO

GO term: cytosine C-5 DNA demethylase activity
Catalysis of the reaction: methyl-dCpdG DNA + H2O = dCpdG DNA + methanol. This reaction is the hydrolytic removal of the methyl group on the 5 position of cytosine in DNA.
Identifier: GO:0051747
Synonyms: DNA methyltransferase activity acting on cytosine C-5
Parent terms: is a hydrolase activity; is a DNA demethylase activity
